# cell migration involved in heart development

Organism: Danio rerio
Source: ZFIN single-gene phenotypes, by affected structure or process
Aspect: biological process

The orderly movement of a cell from one site to another that will contribute to the progression of the heart over time, from its initial formation, to the mature organ.

Genes whose perturbation gives this phenotype (6):
- acvrl1 (activin A receptor like type 1): (decreased occurrence) rk8Tg; ubs4Tg + MO3-acvrl1 ZDB-PUB-160612-8
- prrx1a (paired related homeobox 1a): (process quality) in2Tg + MO2-prrx1a ZDB-PUB-170908-5
- sdc2 (syndecan 2): (disrupted) AB + MO5-sdc2 ZDB-PUB-090828-15; (disrupted) AB + MO4-sdc2 ZDB-PUB-090828-15
- smarca4a (SWI/SNF related BAF chromatin remodeling complex subunit ATPase 4a): (decreased rate) twu34Tg/+ + MO1-smarca4a ZDB-PUB-110214-21
- smyd1b (SET and MYND domain containing 1b): (disrupted) smyd1b<tm123a/tm123a> ZDB-PUB-250126-2
- tnnt2a (troponin T type 2a (cardiac)): (decreased occurrence) rk8Tg; ubs4Tg + MO1-tnnt2a ZDB-PUB-160612-8

Further genes annotated to more specific terms (25):
- spns2 (SPNS lysolipid transporter 2, sphingosine-1-phosphate)
- tdgf1 (teratocarcinoma-derived growth factor 1)
- hand2 (heart and neural crest derivatives expressed 2)
- vegfaa (vascular endothelial growth factor Aa)
- atp1a1a.1 (ATPase Na+/K+ transporting subunit alpha 1a, tandem duplicate 1)
- pdgfra (platelet-derived growth factor receptor, alpha polypeptide)
- s1pr2 (sphingosine-1-phosphate receptor 2)
- sox32 (SRY-box transcription factor 32)
- spaw (southpaw)
- ccn2a (cellular communication network factor 2a)
- glrx2 (glutaredoxin 2)
- snai1b (snail family zinc finger 1b)
- pbx4 (pre-B-cell leukemia transcription factor 4)
- cdc73 (cell division cycle 73, Paf1/RNA polymerase II complex component, homolog (S. cerevisiae))
- paf1 (PAF1 homolog, Paf1/RNA polymerase II complex component)
- robo4 (roundabout, axon guidance receptor, homolog 4 (Drosophila))
- slit2 (slit homolog 2 (Drosophila))
- yap1 (Yes1 associated transcriptional regulator)
- sphk2 (sphingosine kinase 2)
- ctr9 (CTR9 component of Paf1/RNA polymerase II complex)
- lbx2 (ladybird homeobox 2)
- rtf1 (RTF1 homolog, Paf1/RNA polymerase II complex component)
- robo1 (roundabout, axon guidance receptor, homolog 1 (Drosophila))
- gata5 (GATA binding protein 5)
- cemip2 (cell migration inducing hyaluronidase 2)

Identifier: GO:0060973
Parent terms: is a cell migration; part of heart development
Child terms with annotated genes: cell migration involved in heart jogging (1); cell migration to the midline involved in heart development (20); cell migration involved in heart formation (21)
